Organism: Canis lupus familiaris
Source: Gene Ontology annotations
Aspect: biological process
Evidence codes: IBA biological aspect of ancestor; IEA electronic annotation; ISS sequence or structural similarity

Genes annotated directly (3):
- MYH9 (myosin heavy chain 9): involved in, IEA; ISS
- KIT (KIT proto-oncogene, receptor tyrosine kinase): involved in, ISS; IEA
- RHOA (ras homolog family member A): involved in, ISS

Genes annotated directly: involved in, IEA (96):
- A0A8I3NXL7
- A0A8I3P6S3
- A0A8I3RV69
- ABL1 (ABL proto-oncogene 1, non-receptor tyrosine kinase)
- ABRA (actin binding Rho activating protein)
- ADD2 (adducin 2)
- AMOTL1 (angiomotin like 1)
- ANTXR1 (ANTXR cell adhesion molecule 1)
- ANXA1 (annexin A1)
- ARHGEF10L (Rho guanine nucleotide exchange factor 10 like)
- ARHGEF17 (Rho guanine nucleotide exchange factor 17)
- ASB2 (ankyrin repeat and SOCS box containing 2)
- AVIL (advillin)
- CAPZB (capping actin protein of muscle Z-line subunit beta)
- CDC42EP2 (CDC42 effector protein 2)
- CLDN19 (claudin 19)
- CLDN3 (claudin 3)
- CORO1A (coronin 1A)
- CSRP1 (cysteine and glycine rich protein 1)
- CSRP2 (cysteine and glycine rich protein 2)
- CSRP3 (cysteine and glycine rich protein 3)
- CXADR (CXADR Ig-like cell adhesion molecule)
- DAAM1 (dishevelled associated activator of morphogenesis 1)
- DAAM2 (dishevelled associated activator of morphogenesis 2)
- DIAPH1 (diaphanous related formin 1)
- DIAPH2 (diaphanous related formin 2)
- DIAPH3 (diaphanous related formin 3)
- DMTN (dematin actin binding protein)
- DOCK2 (dedicator of cytokinesis 2)
- EZR (ezrin)
- FARP2 (FERM, ARH/RhoGEF and pleckstrin domain protein 2)
- FER (FER tyrosine kinase)
- FGD1 (FYVE, RhoGEF and PH domain containing 1)
- FGF10 (fibroblast growth factor 10)
- FHDC1 (FH2 domain containing 1)
- FHOD1 (formin homology 2 domain containing 1)
- FHOD3 (formin homology 2 domain containing 3)
- FLNA (filamin A)
- FLNB (filamin B)
- FLNC (filamin C)
- FMN1 (formin 1)
- FMN2 (formin 2)
- FMNL1 (formin like 1)
- FMNL2 (formin like 2)
- FMNL3 (formin like 3)
- FOXJ1 (forkhead box J1)
- GAS2L3 (growth arrest specific 2 like 3)
- GRID2IP (Grid2 interacting protein)
- HMCN1 (hemicentin 1)
- INSRR (insulin receptor related receptor)
- IQSEC1 (IQ motif and Sec7 domain ArfGEF 1)
- IQSEC2 (IQ motif and Sec7 domain ArfGEF 2)
- IQSEC3 (IQ motif and Sec7 domain ArfGEF 3)
- LIMK2 (LIM domain kinase 2)
- LOC106558389 (profilin-1-like)
- MINK1 (misshapen like kinase 1)
- MYH16 (myosin heavy chain 16)
- NF2 (NF2, moesin-ezrin-radixin like (MERLIN) tumor suppressor)
- NUAK2 (NUAK family kinase 2)
- PACSIN2 (protein kinase C and casein kinase substrate in neurons 2)
- PARVA (parvin alpha)
- PARVB (parvin beta)
- PDLIM3 (PDZ and LIM domain 3)
- PDLIM4 (PDZ and LIM domain 4)
- PDLIM5 (PDZ and LIM domain 5)
- PFN1 (profilin 1)
- PFN2 (profilin 2)
- PFN3 (profilin 3)
- PHACTR1 (phosphatase and actin regulator 1)
- PHACTR2 (phosphatase and actin regulator 2)
- PHACTR4 (phosphatase and actin regulator 4)
- PHPT1 (phosphohistidine phosphatase 1)
- PIP5K1A (phosphatidylinositol-4-phosphate 5-kinase type 1 alpha)
- PKP3 (plakophilin 3)
- PLEC (plectin)
- PLEK2 (pleckstrin 2)
- POF1B (POF1B actin binding protein)
- PTK7 (protein tyrosine kinase 7 (inactive))
- PTPN1 (protein tyrosine phosphatase non-receptor type 1)
- RAC3 (Rac family small GTPase 3)
- RAP2A (RAP2A, member of RAS oncogene family)
- RHOJ (ras homolog family member J)
- RHOQ (ras homolog family member Q)
- ROCK1 (Rho associated coiled-coil containing protein kinase 1)
- ROCK2 (Rho associated coiled-coil containing protein kinase 2)
- S1PR1 (sphingosine-1-phosphate receptor 1)
- S1PR2 (sphingosine-1-phosphate receptor 2)
- SPIRE1 (spire type actin nucleation factor 1)
- SPIRE2 (spire type actin nucleation factor 2)
- SRF (serum response factor)
- TAOK2 (TAO kinase 2)
- TBCK (TBC1 domain containing kinase)
- VASP (vasodilator stimulated phosphoprotein)
- VIL1 (villin 1)
- XIRP1 (xin actin binding repeat containing 1)
- XIRP2 (xin actin binding repeat containing 2)

Genes annotated directly: involved in, IBA (19):
SSH2, SPECC1, SPTB, ACTN3, SMTN, LIX1L, MICALL2, EHBP1, ACAP3, MICAL1, MICALL1, SMTNL1, SPTBN5, SSH3, ACTN2, SPECC1L, LIX1, MICAL3, ACAP1

Genes annotated directly: involved in, IBA; IEA (27):
A0A8I3QB47, AMOT, AMOTL2, ARHGEF10, CAPZA2, CAPZA3, DBN1, DLC1, FHL3, LDB3, LIMK1, LOC612266, OPHN1, PDLIM1, PDLIM2, PHACTR3, PLEK, SPTA1, SSH1, STARD13, STARD8, TESK1, TESK2, THSD7A, THSD7B,
TLN1, TLN2

Genes annotated directly: involved in, IEA; IBA (4):
PARVG WASF1 WASF2 WASF3

Further genes annotated to more specific terms (266):
A0A8I3ML75 A0A8I3MSR4 A0A8I3N396 A0A8I3N4J8 A0A8I3N5B8 A0A8I3NDN5 A0A8I3NK35 A0A8I3NNI1 A0A8I3NPV8 A0A8I3NVG1 A0A8I3NWF1 A0A8I3P5T9 A0A8I3PAF9 A0A8I3PC87 A0A8I3PEZ2 A0A8I3PGZ8 A0A8I3PHH1 A0A8I3PSU8 A0A8I3PUS9 A0A8I3PV60 A0A8I3PVI5 A0A8I3PVT0 A0A8I3PW96 A0A8I3Q9G4 A0A8I3RZD0
A0A8I3S4J1 A0A8I3S585 A0A8I3S5N9 A0A8I3S634 A0A8I3SBS7 ACTA1 ACTBL2 ACTG1 ACTL8 ACTR2 ACTR3B AIF1 AIF1L ALKBH4 ANLN AQP1 AQP2 ARHGAP25 ARHGAP35 ARHGAP36 ARHGEF2 ARPC1A ARPC1B ARPC2 ARPC3
ARPC4 ARPC5 ARPC5L BAIAP2 BAIAP2L1 BAIAP2L2 CALD1 CAP1 CAP2 CAPG CARMIL1 CASQ2 CATIP CD2AP CDC42 CDC42BPA CDC42BPB CDC42BPG CFL1 CFL2 CFLAR CGNL1 CNN1 CNN2 CNN3
COBL CORO1B CORO1C CORO2A CORO2B CORO6 DBNL DLG1 DMPK DPYSL3 DSG3 DSTN EEF2K ELMO1 ELMO2 ELMO3 ENAH EPB41 EPB41L1 EPB41L2 EPB41L3 EPB41L4A EPB41L4B EPB41L5 ERMN
ESPN ESPNL EVL FAM107A FAM171A1 FLII FRMD3 FRMD5 FSCN1 FSCN2 FSCN3 GAS2 GAS2L1 GAS2L2 GHRL GSN HCLS1 HIP1 HIP1R IGSF22 ILK INPPL1 IQGAP1 IQGAP2 IQGAP3
ITGB5 JMY KASH5 KCTD13 KLHL41 KPTN LCP1 LIMA1 LIMD2 LLGL1 LLGL2 LMOD1 LMOD2 LMOD3 LOC102152706 LOC102153978 LOC102154266 LOC119866928 LOC119875993 LOC119879078 LOC403934 LOC484191 LUZP1 MAD2L2 MAGEL2
MARCKS MICAL2 MISP MNMIP1 MSRB1 MSRB2 MYBPC1 MYBPC2 MYBPC3 MYBPH MYBPHL MYH10 MYH11 MYH14 MYH7 MYL12B MYLK3 MYO18A MYO18B MYO19 MYO1A MYO1B MYO1C MYO1D MYO1E
MYO1F MYO1G MYO1H MYO5A MYO5B MYO5C MYO6 MYO7A MYOM1 MYOM2 MYOM3 MYOZ2 MYOZ3 MYPN NCKAP1 NCKAP1L NEB NEBL NEURL2 NRAP OOEP PACSIN1 PDGFRA PDGFRB PGM5
PLS1 PLS3 PPP1R9A PPP1R9B PROX1 PSTPIP1 PSTPIP2 QTRT1 RAB13 RAC1 RAC2 RACGAP1 RFLNA RFLNB RHOBTB1 RHOC RHOD RHOF RHOG RHOG2 RHOH RHOU RHOV RND1 RND2
RTKN SAMD14 SCIN SETD3 SH3BP1 SH3GL2 SH3KBP1 SHROOM1 SHROOM3 SHROOM4 SIX4 SRCIN1 SVIL TAGLN2 TAGLN3 TCAP TMOD1 TMOD3 TMOD4 TMSB10 TNNT1 TNNT2 TNNT3 TPM2 TRIM27
TRPV3 TRPV4 TTC17 TTN TWF1 TWF2 VILL WAS WASHC1 WASHC3 WASHC5 WASL WDR1 WHAMM WIPF3 ZYX

GO term: actin cytoskeleton organization
A process that is carried out at the cellular level which results in the assembly, arrangement of constituent parts, or disassembly of cytoskeletal structures comprising actin filaments and their associated proteins.
Identifier: GO:0030036
Synonyms: actin cytoskeleton organisation
Parent terms: is a cytoskeleton organization; is a actin filament-based process
Child terms with annotated genes: actin filament organization (228); cortical actin cytoskeleton organization (33); establishment or maintenance of actin cytoskeleton polarity (2); actomyosin structure organization (93); myosin filament organization (3); postsynaptic actin cytoskeleton organization (9); presynaptic actin cytoskeleton organization (2)
